# Nateglinide Action Pathway

Organism: Homo sapiens
Source: SMPDB, Enrichment Map gene sets

Genes (6):
ABCC8, CACNA1A, CACNA2D2, CACNB1, INS, SLC2A2

Identifier: SMP0000453
